# abnormal igg3 level

Organism: Mus musculus (genes given as human orthologs)
Source: Harmonizome dataset MPO Gene-Phenotype Associations
Set type: phenotype
Association: gene-phenotype associations from phenotyping studies of knockout mice
Measurement: association by various assays depending on phenotype

deviation from the normal levels of immunoglobulin class G3 level (Mammalian Phenotype Ontology, MP_0020179)

Genes (96):
IL21R FLI1 MARK2 MSH2 IL13RA1 CD180 PIK3CD NFKBID IKZF3 ITFG2 TNFRSF13C SH2B2 IGLL1 PITX3 SH2D3C NFKB2 AICDA HRH1 SPPL2A BACH2 TNFRSF9 PRKAB1 PTGS2 ATM SIAE
VAV2 VAV1 CD40LG FCMR TNIP1 NFATC1 CD1D LY86 TNF RGS13 MAP4K3 IKZF1 CD22 TNFRSF21 LCK ICOS MYBL1 ESR1 MYD88 GAPT CD19 BIRC3 FCER1G NEDD4 DLK1
PDCD1 IGHM LTA CYLD GIMAP1-GIMAP5 NHEJ1 RNF8 IFNGR1 MYO6 IL5RA BST1 TYROBP SH2D1A CD40 CD79A CR2 BLNK DLL1 FAS ZC3H12A IL2RG CD81 DAPP1 IFNG STAT6
CCR7 LIG4 PTPN22 CARD11 CCR6 BTK NFKB1 POU2AF1 TIRAP FCGR2B REL HOXC4 RNF168 RIF1 UNG CH25H PIK3AP1 SAMSN1 PRKCB CD83 SH3BP2

Link: http://www.informatics.jax.org/searches/Phat.cgi?id=MP:0020179
